Organism: Caenorhabditis elegans
Source: WormEnrichr library GO Biological Process 2018
Set type: genes annotated to a Gene Ontology biological process

Genes (11):
- pafo-1 (RNA polymerase II-associated factor 1 homolog)
- tag-343 (RNA polymerase II-associated factor 1 homolog)
- zhit-1 (HIT-type domain-containing protein)
- parg-1 (Poly(ADP-ribose) glycohydrolase 1;poly(ADP-ribose) glycohydrolase)
- sdz-12 (Zinc finger protein sdz-12)
- row-1 (C2H2-type domain-containing protein)
- lin-13 (Zinc finger protein lin-13)
- spr-3 (Suppressor of presenilin protein 3)
- F26F4.8 (C2H2-type domain-containing protein)
- mep-1 (MOG interacting and ectopic P-granules protein 1)
- parg-2 (Poly(ADP-ribose) glycohydrolase 2)

Gene set: regulation of histone modification (GO:0031056)
